negative regulation of cellular respiration
Bos taurus, Gene Ontology annotations

Any process that stops, prevents or reduces the frequency, rate or extent of cellular respiration.

Identifier: GO:1901856
Synonyms: down regulation of cellular respiration; down regulation of oxidative metabolic process; down regulation of oxidative metabolism; down-regulation of cellular respiration; down-regulation of oxidative metabolic process; down-regulation of oxidative metabolism
Parent terms: is a negative regulation of metabolic process; is a regulation of cellular respiration
Regulates: negatively regulates cellular respiration
Child terms with annotated genes: negative regulation of oxidative phosphorylation (6)
Aspect: biological process
Evidence codes: IBA biological aspect of ancestor; ISS sequence or structural similarity

Genes annotated directly (2):
- ETFRF1 (electron transfer flavoprotein regulatory factor 1): involved in, IBA
- TRAP1 (TNF receptor associated protein 1): involved in, ISS

Further genes annotated to more specific terms (5):
- ACTN3 (actinin alpha 3)
- RHOA (ras homolog family member A)
- COXFA4L2 (cytochrome c oxidase hypoxia associated subunit FA4L2)
- PPIF (peptidylprolyl isomerase F)
- MLXIPL (MLX interacting protein like)
